Kinase: MAP2K3 (mitogen-activated protein kinase kinase 3)
Species: Homo sapiens
Database: KEA3, GTEx.coexp library
Content: genes co-expressed with the kinase across GTEx samples

Co-expressed genes (300):
IGSF6, ZBP1, HCST, SHKBP1, TANGO2, TLR2, BLVRB, PRAM1, LINC00937, ARRB2, CDC42SE1, TMEM86B, POLR1H, TREM1, ARHGAP25, ZNF586, NRBF2, LSP1, DCAF12, QTGAL, HBB, TUBB1, LILRA1, SP110, CXorf38,
SENCR, SECTM1, GMIP, FAM157A, BIN2, SHISAL2A, ARL11, PELATON, PADI4, GEMIN7, PGLYRP1, NCR1, H3-3A, PCED1B-AS1, FPR2, CD300C, NFE2, CYTH4, THEMIS2, RPS6KA1, GP9, RMC1, MEFV, LINC00570, ITGAX,
ST20, SELPLG, GFI1B, DPEP2, RAB5IF, GLA, IGFLR1, CASP4, C1orf162, GPR65, GPR141, ATOSB, CPPED1, ADGRE2, HBA1, CCNDBP1, XKR8, LINC00528, VASP, GYPC, KDM7A-DT, PPP1R18, OR2W3, MPIG6B, LILRB2,
NINJ2, PYCARD, HPSE, CEACAM21, CMTM7, ELL, RIN3, FYB1, ZDHHC18, C5AR2, LST1, CD33, CEBPE, PIK3R5, SNAI3, HMBS, RHOG, E2F2, OAZ1, DEDD, TRIM25, NUTM2B-AS1, ZNF787, WAS, CASP1,
TNFRSF10C, ADGRG3, TSPAN32, FGR, RBM38, CDA, STX10, EPB42, PYGL, UBALD2, B3GNT8, SIGLEC5, LILRA2, MYD88, ADAMTSL4-AS1, DEF6, TYROBP, HBM, H2BC4, NCF4, ARHGAP30, TBXAS1, RNF166, OSTF1, PNP,
RFXANK, BST1, VSTM1, NOP10, CARD16, ADGRE3, TBC1D25, NCF1B, TRIM10, JAML, USP15, SYTL3, LYN, ICAM3, TLE3, HRH2, LITAF, DYSF, SIGLEC7, KLF1, USB1, LAPTM5, LILRA6, MSRB1, THOC6,
GATA1, CD300LB, DOK2, APBB1IP, CLEC4A, LCP2, GRAP2, RARA-AS1, SLC16A3, CEACAM3, S100Z, RNASEK, NINJ1, DHRS13, UNC13D, SIRPB1, MPPE1, TRIM58, RAB44, SCO2, CHMP6, RGL4, TREML3P, SLC25A37, RELB,
DEDD2, CD99P1, MCTP2, MED11, NCF1, CD300LF, ADGRE5, ABHD5, FERMT3, SPI1, SH3BGRL3, TIMM17B, CFP, IL18RAP, SNORD89, GP1BA, TBC1D10C, VAV1, IFIT1B, LUCAT1, FCER1G, SLC22A4, CHIC2, RIPOR2, SIGLEC9,
ASCC2, OSCAR, DNTTIP1, TAGAP, ITGB2, PPCDC, DOK3, MPP1, R3HDM4, TNFSF13B, VTI1A, HCK, BACC1, GRK6, GNG5, FCAR, FRAT2, SDHAF2, RNF113A, CSF2RA, IL2RG, C5AR1, BBC3, TCP11L2, RNF10,
FCN1, STXBP2, PIK3CG, SCNM1, RGS19, ZMAT5, ANXA2R, RASGRP4, FGD3, RARA, ABCC13, ADIPOR1, PSTPIP1, RAC2, ACAP1, AGO2, PPP4C, MTMR14, GK, HBA2, FFAR2, APOBR, CCDC22, C16orf54, CD300A,
SNX20, LRRC25, HBD, LYL1, RAB43, FMNL1, MFSD2B, AGTRAP, PXN-AS1, PGS1, PLBD1, APOBEC3A, RNF149, ARHGAP9, CCR1, CFLAR-AS1, AP5B1, ADAM8, ZNF394, STX11, C19orf38, SIGLEC14, RELT, VNN3P, ITGAM,
NCF1C, PSTPIP2, MYO1F, CR1L, COTL1, ITGB2-AS1, PILRA, IL10RB, AOAH, TGFB1, TMEM71, NCF2, SH2B2, LILRB3, RHD, IL17RA, STK17A, LINC02649, BIN3, GMFG, UPP1, ELF4, GPSM3, MXD3, TNFSF8
